Organism: Homo sapiens
Source: Harmonizome dataset DISEASES Text-mining Gene-Disease Association Evidence Scores 2025
Set type: disease
Association: gene-disease associations from automated text-mining of biomedical literature
Measurement: association by text-mining

Genes (218):
IDH1, MGMT, EGFR, IDH2, GFAP, TP53, BCL2L12, ATRX, PTEN, TERT, OLIG2, NF1, CDKN2A, PDGFRA, BRAF, CYP4F3, EGF, NES, H3-3A, PROM1, FGF2, PIK3CA, ERBB2, AKT1, MDM2,
SYP, LHFPL6, H3-3B, CYP4A11, CDKN2B, CD8A, IL13RA2, CDK4, KDR, CSF2, TK2, HIF1A, FREM2, PDGFRB, TTC4, CD34, KIAA1549, SOX2, PIK3CG, CD274, ALB, PIK3R1, PDGFA, CYP2B6, PIK3CD,
PIK3CB, PECAM1, IL2, MYCN, MTOR, MET, MMP2, COX8A, CD4, H3C12, FGF9, H3C2, CD44, IFNG, COL18A1, TGFB1, TFRC, BCAN, FUS, FN1, CTLA4, FUBP1, FGF6, FGF10, CD68,
FGF18, FGF22, FGF16, FGF20, FGF17, NUCLEOLIN, FGF5, MMP9, EPHA2, FGF3, FOLH1, PXDNL, PXDN, FGF8, SMARCB1, FGF4, FGF7, KIT, CASP3, MYC, BCL2, NF2, IL4, BIRC5, FLT1,
CCND1, PDGFB, MDM4, STAT3, FGFR1, CDK6, MSH6, FASLG, H3C13, TACC3, CTSB, CYP2C18, CD80, H3-4, H3-5, RBFOX3, SNAI2, GLB1, GSC2, TYR, CYP4Z1, SRC, ANXA5, NCAM1, TEK,
UPRT, AKT2, MYBL1, GNB1L, THBS1, TMEM212, CD99, H3C3, KNG1, CTNNB1, TACC1, FGFR3, TNF, CYP3A4, SHH, CCND2, GALR2, CD99L2, ACTB, CSF1R, SEPTIN14, PPIG, CCL2, FUT4, TNFRSF12A,
IL6, EZHIP, EML1, ETFA, FOLR1, NTRK1, HGF, SOX10, LOX, ZNF705B, GALR1, IZUMO1R, PDCD1, FOLR3, ITGAM, AKT3, IL13, FGF13, DDX53, FAM131B, HSP90AA1, PTPN11, TGFA, FOLR2, TK1,
PGF, MSH2, GALR3, IFNB1, TNFRSF9, PARP1, CXCL8, CHI3L1, CXCR4, HDAC9, PRKDC, EPHA3, PMS2, MYOG, HSP90AB1, CD86, BCL2L1, POR, TIE1, CSN3, PDE5A, IFNA1, CD70, PRF1, IL10,
ABCB1, PLAU, STOML3, MYB, PVR, ATM, FOXP3, JUN, CXCL12, CYCS, CA9, CFAP54, YAP1, GJA1, VTN, LAG3, FBXO16, TNFSF10

Gene list: Gliosarcoma
